Organism: Xenopus laevis
Source: Alliance of Genome Resources disease annotations
Evidence codes: IEA electronic annotation

Associated genes (1):
- ca12.L (carbonic anhydrase XII L homeolog): implicated via orthology, IEA based on CA12 (Hsa)

Disease: isolated hyperchlorhidrosis
A skin disease characterized by excessive loss of salt in sweat resulting in low levels of salt in the blood in the absence of other symptoms that has material basis in homozygous or compound heterozygous mutation in the CA12 gene on chromosome 15q22.2.
Identifier: DOID:0111371
Synonyms: CA12-RELATED CONDITION; carbonic anhydrase XII deficiency; HYCHL
Parent terms: is a autosomal recessive disease; is a inherited metabolic disorder; is a Hyperhidrosis
